GO term: histone deacetylase activity, NAD-dependent
Species: Gallus gallus
Database: Gene Ontology annotations
Description: Catalysis of the reaction: N(6)-acetyl-L-lysyl-[histone] + NAD+ + H2O = L-lysyl-[protein] + 2''-O-acetyl-ADP-D-ribose + nicotinamide. This reaction transfers an acetyl group from a histone to NAD, producing nicotinamide.
Identifier: GO:0017136
Synonyms: NAD-dependent histone deacetylase activity; NAD-dependent histone lysine deacetylase activity
Parent terms: is a histone deacetylase activity; is a NAD-dependent protein lysine deacetylase activity
Child terms with annotated genes: histone H3K14 deacetylase activity, NAD-dependent (1); histone H3K9 deacetylase activity, NAD-dependent (1); histone H4K16 deacetylase activity, NAD-dependent (2); histone H3K18 deacetylase activity, NAD-dependent (1); histone H3K56 deacetylase activity, NAD-dependent (1)
Aspect: molecular function
Evidence codes: IBA biological aspect of ancestor; IEA electronic annotation

Genes annotated directly (4):
- SIRT5 (sirtuin 5): enables, IBA
- SIRT1 (sirtuin 1): enables, IEA
- SIRT3 (sirtuin 3): enables, IBA
- SIRT2 (sirtuin 2): enables, IBA; IEA

Further genes annotated to more specific terms (2):
- SIRT6 (sirtuin 6)
- PCYT2 (phosphate cytidylyltransferase 2, ethanolamine)
